# absent brain

Organism: Xenopus tropicalis
Source: Xenbase phenotype annotations

Absence of brain.

Genes whose perturbation gives this phenotype (1):
- wnt8a (Wnt family member 8A): mRNA injection PMID:22726442

Identifier: XPO:0103270
Synonyms: missing brain
